Organism: Saccharomyces cerevisiae S288C
Source: Saccharomyces Genome Database phenotype annotations

Genes whose perturbation gives this phenotype (1):
- VBA1 (Vba1p): null, classical genetics PMID:15572352

Phenotype: nutrient uptake: decreased (histidine)
Parent terms: is a nutrient uptake: decreased
